Set: MP:0008614 increased circulating interleukin-17 level
Species: Mus musculus
Database: Enrichr library MGI Mammalian Phenotype 2017
Set type: genes associated with a phenotype

Genes (10):
- Il10 (interleukin 10)
- Il2 (interleukin 2)
- Lyn (Lyn proto-oncogene, Src family tyrosine kinase)
- Nckap1l (NCK associated protein 1 like)
- Nfil3 (nuclear factor, interleukin 3, regulated)
- Nfkbia (nuclear factor of kappa light polypeptide gene enhancer in B cells inhibitor, alpha)
- Plcd1 (phospholipase C, delta 1)
- Ptpn6 (protein tyrosine phosphatase, non-receptor type 6)
- Slc33a1 (solute carrier family 33 (acetyl-CoA transporter), member 1)
- Tnfaip8 (tumor necrosis factor, alpha-induced protein 8)
